positive regulation of eukaryotic translation initiation factor 4F complex assembly
Sus scrofa, Gene Ontology annotations

Any process that activates or increases the frequency, rate or extent of eukaryotic translation initiation factor 4F complex assembly.

Identifier: GO:1905537
Synonyms: positive regulation of eIF-4F assembly; positive regulation of eIF4F assembly; up regulation of eIF-4F assembly; up regulation of eIF4F assembly; up regulation of eukaryotic translation initiation factor 4F complex assembly; up-regulation of eIF-4F assembly
Parent terms: is a positive regulation of protein-containing complex assembly; is a regulation of eukaryotic translation initiation factor 4F complex assembly
Regulates: positively regulates eukaryotic translation initiation factor 4F complex assembly
Aspect: biological process
Evidence codes: IEA electronic annotation

Genes annotated directly (1):
- EIF4G1 (eukaryotic translation initiation factor 4 gamma 1): involved in, IEA
